# Major intrinsic protein, conserved site

Organism: Homo sapiens
Source: Harmonizome dataset InterPro Predicted Protein Domain Annotations
Set type: protein domain
Association: protein-protein domain associations by sequence similarity to domain signatures
Measurement: association by computational motif search

Genes (10):
AQP8, MIP, AQP4, AQP10, AQP9, AQP6, AQP3, AQP2, AQP1, AQP5

Link: https://www.ebi.ac.uk/interpro/entry/IPR022357
